# mitotic sister chromatid separation

Organism: Candidozyma auris
Source: Gene Ontology annotations
Aspect: biological process
Evidence codes: IEA electronic annotation

The process in which sister chromatids are physically detached from each other during mitosis.

Genes annotated directly (2):
- B9J08_003207: acts upstream of or within, IEA
- B9J08_004910: acts upstream of or within, IEA

Identifier: GO:0051306
Synonyms: mitotic sister chromatid resolution; sister chromatid separation during mitosis
Parent terms: is a chromosome separation; is a mitotic cell cycle process; part of mitotic sister chromatid segregation
